microRNA set: retinoid metabolic process
Species: Homo sapiens
Database: miEAA, miRPathDB GO Biological process mature

microRNAs (1):
hsa-miR-628-3p
